Set: absent b-1 b cells
Species: Mus musculus (genes given as human orthologs)
Database: Harmonizome dataset MPO Gene-Phenotype Associations
Link: http://www.informatics.jax.org/searches/Phat.cgi?id=MP:0008202
Set type: phenotype
Association: gene-phenotype associations from phenotyping studies of knockout mice
Measurement: association by various assays depending on phenotype

Genes (9):
- PIK3CD (phosphatidylinositol-4,5-bisphosphate 3-kinase catalytic subunit delta)
- ETS1 (ETS proto-oncogene 1, transcription factor)
- CARD11 (caspase recruitment domain family member 11)
- BLNK (B cell linker)
- IKZF1 (IKAROS family zinc finger 1)
- MALT1 (MALT1 paracaspase)
- BTK (Bruton tyrosine kinase)
- EBF1 (EBF transcription factor 1)
- PIK3AP1 (phosphoinositide-3-kinase adaptor protein 1)
